Phenotype: Focal automatism seizure
Species: Homo sapiens
Database: Human Phenotype Ontology gene annotations
Description: A focal seizure characterized at onset by coordinated motor activity. This often resembles a voluntary movement and may consist of an inappropriate continuation of preictal motor activity.
Identifier: HP:0032898
Parent terms: is a Focal motor seizure
Child terms with annotated genes: Focal manual automatism seizure (4); Focal pedal automatism seizure (4); Focal head nodding automatism seizure (5); Focal impaired awareness automatism seizure (1)

Genes with this phenotype in their diseases (3):
- LGI1 (leucine rich glioma inactivated 1): epilepsy, familial temporal lobe, 1 (OMIM:600512, 1/11)
- MICAL1 (microtubule associated monooxygenase, calponin and LIM domain containing 1): epilepsy, familial temporal lobe, 1 (OMIM:600512, 1/11)
- RELN (reelin): epilepsy, familial temporal lobe, 1 (OMIM:600512, 1/11)

Further genes annotated to more specific terms (9):
- ATP1A2 (ATPase Na+/K+ transporting subunit alpha 2)
- CACNA1A (calcium voltage-gated channel subunit alpha1 A)
- KCNQ2 (potassium voltage-gated channel subfamily Q member 2)
- KCNQ3 (potassium voltage-gated channel subfamily Q member 3)
- LAMC3 (laminin subunit gamma 3)
- PRRT2 (proline rich transmembrane protein 2)
- SCN1A (sodium voltage-gated channel alpha subunit 1)
- SCN2A (sodium voltage-gated channel alpha subunit 2)
- SCN8A (sodium voltage-gated channel alpha subunit 8)
